TRIM24 (tripartite motif containing 24) (part 2 of 4)
Homo sapiens, TFLink, small- and large-scale evidence

Targets, continued:
EFNA1, EFNA2, EFNA3, EFNA4, EFNA5, EFNB1, EFNB2, EFNB3, EFR3A, EFR3B, EFS, EFTUD2, EGFL7, EGFL8, EGFR, EGLN1, EGLN2, EGLN3, EGR1, EGR2, EGR3, EGR4, EHBP1, EHBP1L1, EHD1,
EHD3, EHD4, EHF, EHHADH, EHMT1, EHMT2, EI24, EID1, EID2B, EID3, EIF1, EIF1AD, EIF1AX, EIF1B, EIF2A, EIF2AK1, EIF2AK2, EIF2AK3, EIF2AK4, EIF2B1, EIF2B2, EIF2B3, EIF2B4, EIF2B5, EIF2D,
EIF2S1, EIF2S2, EIF2S3, EIF3A, EIF3B, EIF3D, EIF3E, EIF3F, EIF3G, EIF3H, EIF3I, EIF3J, EIF3K, EIF3L, EIF3M, EIF4A1, EIF4A2, EIF4A3, EIF4B, EIF4E, EIF4E1B, EIF4E2, EIF4E3, EIF4EBP1, EIF4EBP2,
EIF4EBP3, EIF4ENIF1, EIF4G1, EIF4G2, EIF4G3, EIF4H, EIF5, EIF5A, EIF5A2, EIF5B, EIF6, EIPR1, ELAC1, ELAC2, ELANE, ELAPOR1, ELAPOR2, ELAVL1, ELAVL2, ELAVL3, ELAVL4, ELF1, ELF2, ELF3, ELF4,
ELF5, ELFN2, ELK1, ELK3, ELK4, ELL, ELL2, ELL3, ELMO1, ELMO2, ELMO3, ELMOD1, ELMOD2, ELMOD3, ELN, ELOA, ELOB, ELOC, ELOF1, ELOVL1, ELOVL2, ELOVL3, ELOVL4, ELOVL5, ELOVL6,
ELOVL7, ELP1, ELP2, ELP3, ELP4, ELP5, ELP6, EMB, EMC1, EMC10, EMC2, EMC3, EMC4, EMC6, EMC7, EMC8, EMC9, EMD, EME2, EMG1, EMID1, EMILIN2, EMILIN3, EML1, EML2,
EML3, EML4, EML5, EML6, EMP2, EMP3, EMSY, EMX1, EMX2, EN2, ENAH, ENC1, ENDOD1, ENDOG, ENDOV, ENGASE, ENHO, ENKD1, ENKUR, ENO1, ENO2, ENO3, ENO4, ENOPH1, ENOSF1,
ENOX1, ENOX2, ENPP1, ENPP3, ENPP4, ENPP5, ENSA, ENTPD1, ENTPD2, ENTPD3, ENTPD4, ENTPD5, ENTPD6, ENTPD7, ENTPD8, ENTR1, ENTREP2, ENTREP3, ENY2, EOGT, EOLA1, EOLA2, EP300, EP400, EP400P1,
EPAS1, EPB41, EPB41L1, EPB41L2, EPB41L3, EPB41L4A, EPB41L4B, EPB41L5, EPB42, EPC1, EPC2, EPCAM, EPDR1, EPG5, EPHA1, EPHA10, EPHA2, EPHA4, EPHA5, EPHA6, EPHA7, EPHB1, EPHB2, EPHB3, EPHB4,
EPHB6, EPHX1, EPHX2, EPHX3, EPHX4, EPM2A, EPM2AIP1, EPN1, EPN2, EPN3, EPO, EPOR, EPPK1, EPRS1, EPS15, EPS15L1, EPS8, EPS8L1, EPS8L2, EPSTI1, ERAL1, ERAP1, ERAP2, ERBB2, ERBB3,
ERBB4, ERBIN, ERC1, ERC2, ERCC1, ERCC2, ERCC3, ERCC4, ERCC5, ERCC6, ERCC6L, ERCC6L2, ERCC8, EREG, ERF, ERFE, ERFL, ERG, ERG28, ERGIC1, ERGIC2, ERGIC3, ERI1, ERI2, ERI3,
ERICH1, ERICH5, ERICH6, ERLEC1, ERLIN1, ERLIN2, ERMAP, ERMARD, ERMP1, ERO1A, ERO1B, ERP29, ERP44, ERRFI1, ERV3-1, ERVK3-1, ERVMER34-1, ESAM, ESCO1, ESCO2, ESD, ESF1, ESPL1, ESPN, ESPNL,
ESR2, ESRP1, ESRP2, ESRRA, ESRRG, ESS2, ESYT1, ESYT2, ESYT3, ETAA1, ETF1, ETFA, ETFB, ETFBKMT, ETFDH, ETFRF1, ETHE1, ETNK1, ETNK2, ETNPPL, ETS1, ETS2, ETV1, ETV2, ETV3,
ETV4, ETV5, ETV6, ETV7, EVA1B, EVA1C, EVC, EVC2, EVI2B, EVI5, EVI5L, EVL, EVPL, EVPLL, EWSR1, EXD1, EXD2, EXD3, EXO1, EXO5, EXOC1, EXOC2, EXOC3, EXOC3L1, EXOC3L4,
EXOC5, EXOC6, EXOC6B, EXOC7, EXOC8, EXOG, EXOSC1, EXOSC10, EXOSC2, EXOSC3, EXOSC4, EXOSC5, EXOSC6, EXOSC7, EXOSC8, EXOSC9, EXT1, EXT2, EXTL1, EXTL2, EXTL3, EYA1, EYA2, EYA3, EYS,
EZH1, EZH2, EZR, F11R, F12, F2, F2R, F2RL1, F2RL3, F3, F7, F8, FA2H, FAABTP, FAAH, FAAH2, FAAP100, FAAP20, FAAP24, FABP5, FADD, FADS1, FADS2, FADS3, FAF1,
FAF2, FAH, FAHD1, FAHD2A, FAHD2B, FAIM, FAIM2, FAM107B, FAM110A, FAM110B, FAM110C, FAM111A, FAM111B, FAM114A1, FAM114A2, FAM117A, FAM117B, FAM120A, FAM120AOS, FAM120B, FAM120C, FAM124A, FAM131A, FAM131B, FAM131C,
FAM133A, FAM133B, FAM135A, FAM135B, FAM13A, FAM13B, FAM149A, FAM149B1, FAM151B, FAM156A, FAM161A, FAM161B, FAM162A, FAM163A, FAM167A, FAM168A, FAM168B, FAM169A, FAM171A1, FAM171A2, FAM174A, FAM174B, FAM174C, FAM177A1, FAM178B,
FAM181B, FAM182B, FAM184A, FAM184B, FAM185A, FAM187A, FAM193A, FAM193B, FAM199X, FAM204A, FAM20A, FAM20B, FAM20C, FAM216A, FAM217B, FAM218A, FAM219A, FAM219B, FAM220A, FAM221A, FAM221B, FAM222A, FAM222B, FAM227A, FAM227B,
FAM228B, FAM229B, FAM234A, FAM234B, FAM237A, FAM240C, FAM241A, FAM241B, FAM24B, FAM32A, FAM3A, FAM3B, FAM3C, FAM3D, FAM43A, FAM47E, FAM50A, FAM50B, FAM53A, FAM53B, FAM53C, FAM76A, FAM76B, FAM78A, FAM78B,
FAM81A, FAM86B1, FAM86C1P, FAM89A, FAM89B, FAM8A1, FAM91A1, FAN1, FANCA, FANCB, FANCC, FANCD2, FANCD2OS, FANCE, FANCG, FANCI, FANCL, FANCM, FANK1, FAP, FAR1, FAR2, FARP1, FARP2, FARS2,
FARSA, FARSB, FAS, FASN, FASTK, FASTKD1, FASTKD2, FASTKD3, FASTKD4, FASTKD5, FAT1, FAT4, FAU, FAXC, FAXDC2, FBF1, FBH1, FBL, FBLL1, FBLN1, FBLN2, FBLN5, FBLN7, FBN1, FBN3,
FBP1, FBRS, FBRSL1, FBXL12, FBXL13, FBXL14, FBXL15, FBXL16, FBXL17, FBXL18, FBXL19, FBXL2, FBXL20, FBXL3, FBXL4, FBXL5, FBXL6, FBXL7, FBXL8, FBXL9P, FBXO10, FBXO11, FBXO15, FBXO17, FBXO2,
FBXO21, FBXO22, FBXO24, FBXO25, FBXO27, FBXO28, FBXO3, FBXO30, FBXO31, FBXO32, FBXO33, FBXO34, FBXO36, FBXO38, FBXO4, FBXO41, FBXO42, FBXO43, FBXO44, FBXO45, FBXO46, FBXO48, FBXO5, FBXO6, FBXO7,
FBXO8, FBXO9, FBXW11, FBXW2, FBXW4, FBXW5, FBXW7, FBXW8, FBXW9, FCAMR, FCER2, FCF1, FCGR2A, FCGR3A, FCGR3B, FCHO1, FCHO2, FCHSD1, FCHSD2, FCMR, FCRL2, FCRL5, FCRL6, FCRLB, FCSK,
FDFT1, FDPS, FDX1, FDX2, FDXACB1, FDXR, FECH, FEM1A, FEM1B, FEM1C, FEN1, FER, FERMT1, FERMT2, FERMT3, FERRY3, FES, FETUB, FEV, FEZ1, FEZ2, FFAR2, FFAR3, FFAR4, FGD1,
FGD2, FGD4, FGD6, FGF11, FGF12, FGF13, FGF18, FGF19, FGF2, FGF21, FGF22, FGF3, FGF4, FGF7, FGF8, FGF9, FGFR1, FGFR1OP2, FGFR2, FGFR3, FGFR4, FGFRL1, FGGY, FGR, FH,
FHAD1, FHDC1, FHIP1A, FHIP1B, FHIP2A, FHIP2B, FHIT, FHL2, FHL3, FHOD1, FHOD3, FIBCD1, FIBP, FICD, FIG4, FIGN, FIGNL1, FIGNL2, FILIP1L, FIMP1, FIP1L1, FIRRM, FIS1, FITM2, FIZ1,
FJX1, FKBP10, FKBP14, FKBP15, FKBP1A, FKBP2, FKBP3, FKBP4, FKBP5, FKBP7, FKBP8, FKBP9, FKBPL, FKRP, FKTN, FLAD1, FLCN, FLI1, FLII, FLNA, FLNB, FLNC, FLOT1, FLOT2, FLT3,
FLT3LG, FLT4, FLVCR1, FLVCR2, FLYWCH1, FLYWCH2, FMC1, FMN2, FMNL1, FMNL2, FMNL3, FMO5, FMR1, FN1, FN3K, FN3KRP, FNBP1, FNBP1L, FNBP4, FNDC1, FNDC10, FNDC3A, FNDC3B, FNDC4, FNDC5,
FNDC8, FNIP1, FNIP2, FNTA, FNTB, FOCAD, FOLH1, FOLR3, FOS, FOSB, FOSL1, FOSL2, FOXA1, FOXA2, FOXA3, FOXB2, FOXC1, FOXD1, FOXD2, FOXD3, FOXF1, FOXF2, FOXH1, FOXI3, FOXJ1,
FOXJ2, FOXJ3, FOXK1, FOXK2, FOXL1, FOXL2, FOXL2NB, FOXM1, FOXN2, FOXN3, FOXN4, FOXO1, FOXO3, FOXO4, FOXO6, FOXP1, FOXP2, FOXP4, FOXQ1, FOXR1, FOXRED1, FOXRED2, FPGS, FPGT, FPR1,
FPR2, FRA10AC1, FRAS1, FRAT1, FRAT2, FREM1, FREM3, FREY1, FRG1, FRMD1, FRMD3, FRMD4A, FRMD4B, FRMD5, FRMD6, FRMD8, FRMPD1, FRMPD2, FRRS1L, FRS2, FRS3, FRY, FRYL, FSAF1, FSCN1,
FSCN2, FSCN3, FSD1, FSD1L, FSD2, FSIP1, FSIP2, FST, FSTL1, FSTL3, FSTL4, FTCD, FTCDNL1, FTH1, FTL, FTO, FTSJ1, FTSJ3, FUBP1, FUBP3, FUCA1, FUCA2, FUNDC2, FUOM, FURIN,
FUS, FUT1, FUT3, FUT4, FUT5, FUT7, FUT8, FUZ, FXN, FXR1, FXR2, FXYD2, FXYD3, FXYD5, FXYD6, FXYD7, FYB1, FYB2, FYCO1, FYN, FYRD1, FYTTD1, FZD1, FZD2, FZD3,
FZD4, FZD5, FZD6, FZD7, FZD8, FZD9, FZR1, G2E3, G3BP1, G3BP2, G6PC3, G6PD, GAA, GAB1, GAB2, GABARAP, GABARAPL1, GABARAPL2, GABBR1, GABPA, GABPB1, GABPB2, GABRA5, GABRB2, GABRB3,
GABRD, GABRE, GABRG3, GABRQ, GAD1, GADD45A, GADD45B, GADD45G, GADD45GIP1, GADL1, GAK, GAL, GAL3ST2, GAL3ST3, GAL3ST4, GALC, GALE, GALK1, GALK2, GALM, GALNS, GALNT1, GALNT10, GALNT11, GALNT12,
GALNT13, GALNT14, GALNT16, GALNT18, GALNT2, GALNT3, GALNT4, GALNT6, GALNT7, GALNT9, GALNTL5, GALNTL6, GALR2, GALT, GAMT, GAN, GANAB, GANC, GAPDH, GAPDHS, GAPVD1, GAR1, GAREM1, GAREM2, GARIN1B,
GARIN5A, GARNL3, GARRE1, GARS1, GART, GAS1, GAS2, GAS2L1, GAS2L3, GAS6, GAS7, GASK1A, GASK1B, GATA2, GATA3, GATA4, GATA5, GATA6, GATAD1, GATAD2A, GATAD2B, GATB, GATC, GATD1, GATD3B,
GATM, GBA1, GBA2, GBE1, GBF1, GBGT1, GBP2, GBP5, GBX1, GBX2, GCA, GCAT, GCC1, GCC2, GCDH, GCFC2, GCGR, GCH1, GCHFR, GCK, GCKR, GCLC, GCLM, GCN1, GCNA,
GCNT1, GCSAML, GCSH, GDA, GDAP1, GDAP2, GDE1, GDF1, GDF10, GDF11, GDF15, GDF2, GDF5, GDF6, GDF7, GDF9, GDI1, GDI2, GDNF, GDPD1, GDPD5, GDPGP1, GEM, GEMIN2, GEMIN4,
GEMIN5, GEMIN6, GEMIN7, GEMIN8, GEN1, GET1, GET3, GET4, GFER, GFI1, GFI1B, GFM1, GFM2, GFOD1, GFOD2, GFPT1, GFPT2, GFRA1, GFRA2, GFRA3, GFUS, GFY, GGA1, GGA2, GGA3,
GGACT, GGCT, GGCX, GGH, GGN, GGNBP2, GGPS1, GGT1, GGT7, GH2, GHITM, GHR, GHRHR, GHSR, GID4, GID8, GIGYF1, GIGYF2, GIMAP2, GIMAP6, GIN1, GINM1, GINS1, GINS2, GINS3,
GINS4, GIPC1, GIPC2, GIPC3, GIT1, GIT2, GJA3, GJB2, GJB3, GJB6, GJC1, GJC3, GJD2, GJD3, GK, GK5, GKAP1, GLA, GLB1, GLB1L, GLB1L2, GLB1L3, GLCCI1, GLCE, GLDC,
GLDN, GLE1, GLG1, GLI1, GLI2, GLI3, GLI4, GLIPR1, GLIPR1L1, GLIPR1L2, GLIPR2, GLIS1, GLIS2, GLMN, GLMP, GLO1, GLOD4, GLP1R, GLRA1, GLRX, GLRX2, GLRX3, GLRX5, GLS, GLS2,
GLT1D1, GLT8D1, GLT8D2, GLTP, GLTPD2, GLUD1, GLUL, GLYATL1, GLYATL2, GLYCTK, GLYR1, GM2A, GMCL1, GMDS, GMEB1, GMEB2, GMFB, GMFG, GMIP, GMNC, GMNN, GMPPA, GMPPB, GMPR, GMPR2,
GMPS, GNA11, GNA12, GNA13, GNA14, GNAI1, GNAI2, GNAI3, GNAL, GNAO1, GNAQ, GNAS, GNAT1, GNAT2, GNAZ, GNB1, GNB1L, GNB2, GNB4, GNB5, GNE, GNG10, GNG12, GNG3, GNG4,
GNG5, GNG7, GNL1, GNL2, GNL3, GNL3L, GNMT, GNPAT, GNPDA1, GNPDA2, GNPNAT1, GNPTAB, GNPTG, GNS, GOLGA1, GOLGA2, GOLGA3, GOLGA4, GOLGA5, GOLGA7, GOLGA7B, GOLGA8A, GOLGA8B, GOLGB1, GOLIM4,
GOLM1, GOLM2, GOLPH3, GOLPH3L, GOLT1A, GON4L, GON7, GOPC, GORAB, GORASP1, GORASP2, GOSR1, GOSR2, GOT1, GOT2, GP6, GPA33, GPAA1, GPALPP1, GPAM, GPANK1, GPAT3, GPAT4, GPATCH1, GPATCH11,
GPATCH2, GPATCH2L, GPATCH3, GPATCH4, GPATCH8, GPBP1, GPBP1L1, GPC1, GPC2, GPC3, GPC4, GPC5, GPC6, GPCPD1, GPD1, GPD1L, GPD2, GPER1, GPHN, GPHRA, GPHRB, GPI, GPIHBP1, GPKOW, GPLD1,
GPM6B, GPN1, GPN2, GPN3, GPR107, GPR108, GPR12, GPR132, GPR137, GPR137B, GPR137C, GPR141, GPR143, GPR146, GPR148, GPR153, GPR155, GPR156, GPR157, GPR158, GPR160, GPR161, GPR162, GPR176, GPR18,
GPR180, GPR19, GPR20, GPR21, GPR26, GPR27, GPR3, GPR35, GPR37, GPR39, GPR6, GPR63, GPR68, GPR75, GPR84, GPRASP2, GPRC5B, GPRC5C, GPRIN1, GPRIN2, GPRIN3, GPS1, GPS2, GPSM1, GPSM2,
GPSM3, GPT, GPT2, GPX1, GPX4, GPX7, GRAMD1A, GRAMD1B, GRAMD1C, GRAMD2A, GRAMD2B, GRAMD4, GRAP2, GRB10, GRB14, GRB2, GRB7, GREB1, GREB1L, GREM2, GRHL1, GRHL2, GRHPR, GRIA2, GRID1,
GRID2, GRIFIN, GRIK1, GRIK3, GRIK4, GRIN1, GRIN2C, GRIN2D, GRIN3B, GRINA, GRIP1, GRIPAP1, GRK2, GRK3, GRK4, GRK5, GRK6, GRM1, GRM2, GRM7, GRM8, GRN, GRPEL1, GRPEL2, GRSF1,
GRTP1, GRWD1, GSAP, GSC, GSC2, GSDMA, GSDMC, GSDMD, GSDME, GSE1, GSG1L, GSK3A, GSK3B, GSKIP, GSN, GSPT1, GSPT2, GSR, GSS, GSTA4, GSTCD, GSTK1, GSTM1, GSTM3, GSTM4,
GSTO1, GSTO2, GSTP1, GSTZ1, GSX1, GTF2A1, GTF2A2, GTF2B, GTF2E1, GTF2E2, GTF2F1, GTF2F2, GTF2H1, GTF2H2C, GTF2H3, GTF2H4, GTF2H5, GTF2I, GTF2IRD1, GTF2IRD2, GTF2IRD2B, GTF3A, GTF3C1, GTF3C2, GTF3C3,
GTF3C4, GTF3C5, GTF3C6, GTPBP1, GTPBP10, GTPBP2, GTPBP3, GTPBP4, GTPBP6, GTPBP8, GTSE1, GTSF1, GUCA2B, GUCD1, GUCY1A1, GUCY1A2, GUCY1B1, GUF1, GUK1, GULP1, GUSB, GVQW3, GXYLT1, GXYLT2, GYG1,
GYPA, GYPB, GYPE, GYS1, GZF1, GZMM, H1-0, H1-10, H1-2, H1-3, H1-4, H2AC11, H2AC12, H2AC14, H2AC18, H2AC20, H2AC21, H2AC25, H2AC4, H2AC6, H2AC7, H2AJ, H2AX, H2AZ1, H2AZ2,
H2BC11, H2BC12, H2BC14, H2BC15, H2BC17, H2BC18, H2BC21, H2BC26, H2BC4, H2BC5, H3-3A, H3C1, H4C1, H6PD, HAAO, HABP4, HACD1, HACD2, HACD3, HACD4, HACE1, HACL1, HACL2, HADH, HADHA,
HADHB, HAGH, HAGHL, HAL, HAMP, HAND1, HAND2, HAP1, HAPLN1, HAPSTR1, HARBI1, HARS1, HARS2, HAS1, HAS2, HAS3, HASPIN, HAT1, HAUS1, HAUS2, HAUS3, HAUS4, HAUS5, HAUS7, HAUS8,
HAVCR2, HAX1, HBEGF, HBP1, HBQ1, HBS1L, HCAR2, HCCS, HCFC1, HCFC1R1, HCFC2, HCN1, HCN2, HCN3, HCRTR1, HCST, HDAC1, HDAC10, HDAC11, HDAC2, HDAC3, HDAC4, HDAC5, HDAC6, HDAC7,
HDAC8, HDAC9, HDDC2, HDDC3, HDGF, HDGFL2, HDGFL3, HDHD2, HDHD3, HDHD5, HDIP1, HDLBP, HEATR1, HEATR3, HEATR5A, HEATR5B, HEATR6, HEBP1, HEBP2, HECA, HECTD1, HECTD2, HECTD3, HECTD4, HECW1,
HECW2, HEG1, HELB, HELLS, HELQ, HELT, HELZ, HELZ2, HEMGN, HEMK1, HEMK2, HENMT1, HEPH, HEPHL1, HERC1, HERC2, HERC3, HERC4, HERC5, HERC6, HERPUD1, HERPUD2, HES1, HES2, HES3,
HES4, HES6, HES7, HESX1, HEXA, HEXB, HEXD, HEXIM1, HEXIM2, HEY1, HEY2, HEYL, HFE, HFM1, HGD, HGFAC, HGH1, HGS, HGSNAT, HHAT, HHATL, HHEX, HHIP, HHIPL1, HIBADH,
HIBCH, HIC1, HIC2, HID1, HIF1A, HIF1AN, HIGD1A, HIGD2A, HIGD2B, HIKESHI, HILPDA, HINFP, HINT1, HINT2, HINT3, HIP1, HIP1R, HIPK1, HIPK2, HIPK3, HIRA, HIRIP3, HIVEP1, HIVEP2, HIVEP3,
HJURP, HJV, HK1, HK2, HK3, HLA-A, HLA-B, HLA-C, HLA-DMA, HLA-DMB, HLA-DPB1, HLA-F, HLCS, HLF, HLTF, HLX, HM13, HMBOX1, HMBS, HMCES, HMCN1, HMCN2, HMG20A, HMG20B, HMGA1,
HMGA2, HMGB1, HMGB2, HMGB3, HMGCL, HMGCR, HMGCS1, HMGCS2, HMGN1, HMGN2, HMGN3, HMGN4, HMGN5, HMGXB3, HMGXB4, HMMR, HMOX1, HMOX2, HMX1, HMX2, HMX3, HNF4A, HNF4G, HNRNPA0, HNRNPA1,
HNRNPA2B1, HNRNPA3, HNRNPAB, HNRNPC, HNRNPD, HNRNPDL, HNRNPF, HNRNPH1, HNRNPH2, HNRNPH3, HNRNPK, HNRNPL, HNRNPLL, HNRNPM, HNRNPR, HNRNPU, HNRNPUL1, HNRNPUL2, HNRNPUL2-BSCL2, HOATZ, HOMER1, HOMER2, HOMER3, HOMEZ, HOOK1,
HOOK2, HOOK3, HOPX, HOXA1, HOXA10, HOXA13, HOXA3, HOXA4, HOXA5, HOXA6, HOXA7, HOXA9, HOXB13, HOXB3, HOXB5, HOXB6, HOXB7, HOXB8, HOXB9, HOXC12, HOXC13, HOXC4, HOXC5, HOXC8, HOXC9,
HOXD1, HOXD10, HOXD11, HOXD13, HOXD8, HOXD9, HP, HP1BP3, HPCA, HPCAL1, HPCAL4, HPF1, HPGD, HPN, HPRT1, HPS1, HPS3, HPS4, HPS5, HPS6, HR, HRAS, HRCT1, HRH1, HRH2,
HRH3, HRK, HS1BP3, HS2ST1, HS3ST1, HS3ST2, HS3ST3A1, HS3ST3B1, HS3ST4, HS3ST5, HS3ST6, HS6ST1, HS6ST3, HSBP1, HSBP1L1, HSCB, HSD11B1, HSD11B1L, HSD11B2, HSD17B1, HSD17B10, HSD17B11, HSD17B12, HSD17B4, HSD17B6,
HSD17B7, HSD17B8, HSD3B7, HSDL1, HSDL2, HSF1, HSF2, HSF2BP, HSF4, HSH2D, HSP90AA1, HSP90AB1, HSP90B1, HSPA12A, HSPA12B, HSPA13, HSPA14, HSPA1A, HSPA1B, HSPA2, HSPA4, HSPA4L, HSPA5, HSPA6, HSPA8,
HSPA9, HSPB1, HSPB2, HSPB2-C11orf52, HSPB3, HSPB6, HSPB9, HSPBAP1, HSPBP1, HSPD1, HSPE1, HSPE1-MOB4, HSPG2, HSPH1, HTATIP2, HTATSF1, HTD2, HTR1A, HTR1B, HTR4, HTR5A, HTR6, HTR7, HTRA1, HTRA2,
HTRA3, HTT, HUNK, HUS1, HUWE1, HVCN1, HYAL2, HYAL3, HYCC1, HYCC2, HYI, HYKK, HYLS1, HYOU1, HYPK, IAH1, IARS1, IARS2, IBA57, IBTK, ICA1, ICA1L, ICAM1, ICAM2, ICAM3,
ICAM4, ICAM5, ICE1, ICE2, ICMT, ID1, ID2, ID3, ID4, IDE, IDH1, IDH2, IDH3A, IDH3B, IDH3G, IDI1, IDNK, IDS, IDUA, IER2, IER3IP1, IER5, IER5L, IFFO1, IFFO2,
IFI16, IFI27L1, IFI30, IFI35, IFIH1, IFIT3, IFIT5, IFITM10, IFITM2, IFNAR1, IFNAR2, IFNGR1, IFNGR2, IFNLR1, IFRD1, IFRD2, IFT122, IFT140, IFT172, IFT20, IFT22, IFT25, IFT27, IFT38, IFT43,
IFT46, IFT52, IFT54, IFT56, IFT57, IFT70A, IFT70B, IFT74, IFT80, IFT81, IFT88, IFTAP, IGBP1, IGDCC3, IGDCC4, IGF1, IGF1R, IGF2, IGF2BP2, IGF2BP3, IGF2R, IGFALS, IGFBP2, IGFBP3, IGFBP4,
IGFBP5, IGFBP6, IGFBP7, IGFBPL1, IGFL4, IGFLR1, IGHA1, IGHM, IGHMBP2, IGLON5, IGLV2-18, IGLV6-57, IGSF1, IGSF11, IGSF3, IGSF8, IGSF9, IGSF9B, IHH, IK, IKBIP, IKBKB, IKBKE, IKBKG, IKZF1,
IKZF2, IKZF3, IKZF4, IKZF5, IL10, IL10RA, IL10RB, IL11, IL11RA, IL12A, IL12B, IL12RB1, IL13RA1, IL15, IL15RA, IL16, IL17C, IL17D, IL17RA, IL17RB, IL17RC, IL17RD, IL18, IL18R1, IL19,
IL1A, IL1B, IL1R1, IL1R2, IL1RAP, IL1RN, IL20RA, IL20RB, IL21R, IL23A, IL27RA, IL2RB, IL31RA, IL32, IL36A, IL3RA, IL4I1, IL4R, IL5, IL5RA, IL6R, IL6ST, IL7, IL7R, ILDR1,
ILDR2, ILF2, ILF3, ILK, ILKAP, ILRUN, IMMP1L, IMMP2L, IMMT, IMP3, IMP4, IMPA1, IMPA2, IMPACT, IMPDH1, IMPDH2, INA, INAFM1, INAFM2, INAVA, INCA1, INCENP, INF2, ING1, ING2,
ING3, ING4, ING5, INHA, INHBA, INHBB, INHBE, INIP, INKA1, INKA2, INO80, INO80B, INO80B-WBP1, INO80C, INO80E, INPP1, INPP4A, INPP4B, INPP5A, INPP5B, INPP5D, INPP5E, INPP5F, INPP5K, INPPL1,
INSIG1, INSIG2, INSL3, INSM1, INSM2, INSR, INSRR, INSYN1, INSYN2A, INSYN2B, INTS1, INTS10, INTS11, INTS12, INTS13, INTS14, INTS15, INTS2, INTS3, INTS4, INTS5, INTS6, INTS6L, INTS7, INTS8,
INTS9, INTU, INVS, IP6K1, IP6K2, IPCEF1, IPMK, IPO11, IPO13, IPO4, IPO5, IPO7, IPO8, IPO9, IPPK, IQANK1, IQCB1, IQCC, IQCE, IQCH, IQCK, IQCN, IQGAP1, IQGAP2, IQGAP3,
IQSEC1, IQSEC2, IQUB, IRAG2, IRAK1, IRAK1BP1, IRAK2, IRAK3, IRAK4, IREB2, IRF1, IRF2, IRF2BP1, IRF2BP2, IRF2BPL, IRF3, IRF5, IRF6, IRF7, IRF8, IRF9, IRGQ, IRS1, IRS2, IRS4,
IRX2, IRX2-DT, IRX3, IRX4, IRX5, IRX6, ISCA1, ISCA2, ISCU, ISG15, ISG20, ISG20L2, ISL1, ISL2, ISLR2, ISM1, ISM2, ISOC1, ISOC2, IST1, ISX, ISY1, ISYNA1, ITCH, ITFG1,
ITFG2, ITGA11, ITGA2, ITGA2B, ITGA3, ITGA4, ITGA5, ITGA6, ITGA7, ITGA8, ITGA9, ITGAE, ITGAL, ITGAV, ITGB1, ITGB1BP1, ITGB1BP2, ITGB2, ITGB3, ITGB3BP, ITGB4, ITGB5, ITGB7, ITGB8, ITIH1,
ITIH3, ITIH4, ITIH5, ITK, ITLN2, ITM2A, ITM2B, ITM2C, ITPA, ITPK1, ITPKA, ITPKB, ITPKC, ITPR1, ITPR2, ITPR3, ITPRID2, ITPRIP, ITPRIPL2, ITSN1, ITSN2, IVD, IVNS1ABP, IWS1, IZUMO1,
IZUMO4, JADE1, JADE2, JADE3, JAG1, JAG2, JAGN1, JAK1, JAK2, JAK3, JAKMIP1, JAM2, JAML, JARID2, JAZF1, JCAD, JDP2, JHY, JKAMP, JMJD1C, JMJD4, JMJD6, JMJD7, JMJD8, JMY,
JOSD1, JOSD2, JPH1, JPH2, JPH3, JPT1, JPT2, JRK, JRKL, JSRP1, JTB, JUN, JUNB, JUND, JUP, KANK1, KANK2, KANK3, KANSL1, KANSL1L, KANSL2, KANSL3, KANTR, KARS1, KASH5,
KAT14, KAT2A, KAT2B, KAT5, KAT6A, KAT6B, KAT7, KAT8, KATNA1, KATNAL1, KATNAL2, KATNB1, KATNBL1, KATNIP, KAZALD1, KAZN, KBTBD11, KBTBD2, KBTBD3, KBTBD4, KBTBD6, KBTBD7, KBTBD8, KCMF1, KCNA2,
KCNA3, KCNA4, KCNA5, KCNA7, KCNAB2, KCNAB3, KCNB1, KCNB2, KCNC1, KCNC2, KCNC3, KCNC4, KCND2, KCND3, KCNF1, KCNG1, KCNG3, KCNH1, KCNH2, KCNH3, KCNH4, KCNH6, KCNH8, KCNIP1, KCNIP2,
KCNIP3, KCNIP4, KCNJ1, KCNJ11, KCNJ2, KCNJ3, KCNJ4, KCNJ5, KCNK1, KCNK13, KCNK17, KCNK3, KCNK4, KCNK5, KCNK6, KCNK9, KCNMA1, KCNMB4, KCNN1, KCNN2, KCNN3, KCNN4, KCNQ1, KCNQ2, KCNQ3,
KCNQ4, KCNQ5, KCNRG, KCNS1, KCNS2, KCNS3, KCNT1, KCP, KCTD1, KCTD10, KCTD11, KCTD12, KCTD13, KCTD14, KCTD15, KCTD16, KCTD17, KCTD18, KCTD19, KCTD2, KCTD20, KCTD21, KCTD3, KCTD5, KCTD6,
KCTD7, KCTD8, KCTD9, KDELR1, KDELR2, KDELR3, KDF1, KDM1A, KDM1B, KDM2A, KDM2B, KDM3A, KDM3B, KDM4A, KDM4B, KDM4C, KDM4D, KDM5A, KDM5B, KDM5C, KDM5D, KDM6A, KDM6B, KDM7A, KDM8,
KDR, KDSR, KEAP1, KGD4, KHDC1, KHDC4, KHDRBS1, KHDRBS2, KHDRBS3, KHK, KHNYN, KHSRP, KIAA0040, KIAA0232, KIAA0319, KIAA0319L, KIAA0513, KIAA0586, KIAA0753, KIAA0825, KIAA0930, KIAA1143, KIAA1191, KIAA1217, KIAA1328,
KIAA1549, KIAA1549L, KIAA1586, KIAA1614, KIAA1671, KIAA1958, KIAA2013, KICS2, KIDINS220, KIF11, KIF13A, KIF13B, KIF14, KIF15, KIF16B, KIF17, KIF18A, KIF18B, KIF19, KIF1A, KIF1B, KIF1C, KIF20A, KIF20B, KIF21A,
KIF21B, KIF22, KIF23, KIF26A, KIF26B, KIF27, KIF2A, KIF2C, KIF3A, KIF3B, KIF3C, KIF4A, KIF5A, KIF5B, KIF5C, KIF6, KIF7, KIF9, KIFAP3, KIFBP, KIFC1, KIFC2, KIFC3, KIN, KIRREL2,
KIRREL3, KISS1R, KIT, KITLG, KIZ, KL, KLC1, KLC2, KLC3, KLC4, KLF1, KLF10, KLF11, KLF13, KLF14, KLF15, KLF16, KLF2, KLF3, KLF4, KLF5, KLF6, KLF7, KLHDC1, KLHDC10,
KLHDC2, KLHDC3, KLHDC4, KLHDC7B, KLHDC8A, KLHDC8B, KLHDC9, KLHL11, KLHL12, KLHL13, KLHL17, KLHL18, KLHL2, KLHL20, KLHL21, KLHL22, KLHL23, KLHL24, KLHL25, KLHL26, KLHL27, KLHL28, KLHL29, KLHL32, KLHL35,
KLHL36, KLHL4, KLHL42, KLHL5, KLHL6, KLHL7, KLHL8, KLHL9, KLK10, KLK2, KLK4, KLKB1, KLLN, KLRC2, KLRG1, KLRG2, KLRK1, KMO, KMT2A, KMT2B, KMT2C, KMT2D, KMT2E, KMT5A, KMT5B,
KMT5C, KNDC1, KNL1, KNOP1, KNSTRN, KNTC1, KPNA1, KPNA2, KPNA3, KPNA4, KPNA5, KPNA6, KPNA7, KPNB1, KPTN, KRABD2, KRABD3, KRABD4, KRABD5, KRAS, KRCC1, KREMEN1, KREMEN2, KRI1, KRIT1,
KRR1, KRT10, KRT10-AS1, KRT13, KRT14, KRT18, KRT19, KRT7, KRT8, KRT80, KRTAP12-2, KRTAP12-3, KRTAP2-3, KRTAP2-4, KRTAP9-6, KRTCAP2, KRTCAP3, KRTDAP, KSR1, KSR2, KTI12, KTN1, KXD1, KY, KYAT1,
KYAT3, L1CAM, L2HGDH, L3HYPDH, L3MBTL1, L3MBTL2, L3MBTL3, LACC1, LACTB, LACTB2, LAD1, LAGE3, LAIR1, LAMA1, LAMA3, LAMA5, LAMB1, LAMB2, LAMC1, LAMC3, LAMP1, LAMP2, LAMP3, LAMTOR1, LAMTOR2,
LAMTOR3, LAMTOR4, LAMTOR5, LANCL1, LANCL2, LAP3, LAPTM4A, LAPTM4B, LARGE1, LARGE2, LARP1, LARP1B, LARP4, LARP4B, LARP6, LARP7, LARS1, LARS2, LAS1L, LASP1, LAT, LAT2, LATS1, LATS2, LAX1,
LBH, LBHD1, LBR, LBX1, LCA5, LCA5L, LCK, LCLAT1, LCMT1, LCMT2, LCN12, LCN8, LCNL1, LCOR, LCORL, LCP1, LCTL, LDAF1, LDAH, LDB1, LDHA, LDHB, LDLR, LDLRAD3, LDLRAD4,
LDLRAP1, LDOC1, LECT2, LEF1, LEKR1, LEMD1, LEMD2, LEMD3, LENG1, LENG8, LEO1, LEP, LEPR, LEPROT, LEPROTL1, LETM1, LETM2, LETMD1, LFNG, LGALS1, LGALS12, LGALS2, LGALS3, LGALS8, LGALSL,
LGI2, LGI3, LGI4, LGMN, LGR4, LGR5, LGR6, LHB, LHFPL2, LHFPL3, LHFPL4, LHFPL5, LHFPL6, LHPP, LHX1, LHX2, LHX3, LHX4, LHX9, LIAS, LIAT1, LIFR, LIG1, LIG3, LIG4,
LILRA1, LILRA2, LILRB1, LILRB2, LILRB4, LIMA1, LIMCH1, LIMD1, LIMD2, LIMK1, LIMK2, LIMS1, LIMS2, LIN28A, LIN37, LIN52, LIN54, LIN7B, LIN7C, LIN9, LINC02693, LINC02898, LINC02961, LINC03040, LINGO1,
LINS1, LIPA, LIPT1, LIPT2, LITAF, LIX1L, LLGL1, LLGL2, LLPH, LMAN1, LMAN1L, LMAN2, LMBR1, LMBR1L, LMBRD1, LMBRD2, LMCD1, LMF1, LMF2, LMLN, LMNA, LMNB1, LMNB2, LMNTD2, LMO1,
LMO2, LMO4, LMO7, LMTK1, LMTK2, LMTK3, LMX1A, LMX1B, LNP1, LNPEP, LNPK, LNX1, LNX2, LOC102724159, LOC102724594, LOC112694756, LOC441493, LOC645967, LOC730098, LONP1, LONP2, LONRF1, LONRF2, LONRF3, LOX,
LOXL2, LOXL3, LOXL4, LPAR1, LPAR2, LPAR3, LPCAT1, LPCAT2, LPCAT3, LPCAT4, LPGAT1, LPIN1, LPIN2, LPIN3, LPL, LPP, LPXN, LRAT, LRATD1, LRATD2, LRBA, LRCH1, LRCH3, LRCH4, LRFN2,
LRFN3, LRFN4, LRFN5, LRG1, LRGUK, LRIF1, LRIG1, LRIG2, LRIG3, LRMDA, LRP1, LRP10, LRP11, LRP12, LRP2, LRP2BP, LRP3, LRP4, LRP5, LRP5L, LRP6, LRP8, LRPAP1, LRPPRC, LRR1,
LRRC1, LRRC10B, LRRC14, LRRC14B, LRRC17, LRRC20, LRRC23, LRRC24, LRRC26, LRRC27, LRRC28, LRRC3, LRRC32, LRRC34, LRRC36, LRRC37A3, LRRC37B, LRRC4, LRRC40, LRRC41, LRRC42, LRRC43, LRRC45, LRRC46, LRRC47,
LRRC49, LRRC4B, LRRC4C, LRRC52, LRRC53, LRRC56, LRRC57, LRRC58, LRRC59, LRRC63, LRRC7, LRRC71, LRRC72, LRRC73, LRRC74B, LRRC75A, LRRC75B, LRRC8A, LRRC8B, LRRC8C, LRRC8D, LRRC8E, LRRCC1, LRRD1, LRRFIP1,
LRRFIP2, LRRIQ1, LRRIQ3, LRRK1, LRRK2, LRRN1, LRRN2, LRRTM1, LRSAM1, LRTOMT, LRWD1, LSG1, LSM1, LSM10, LSM11, LSM12, LSM14A, LSM14B, LSM2, LSM3, LSM4, LSM5, LSM6, LSM7, LSM8,
LSP1, LSR, LSS, LST1, LTA4H, LTAP1, LTB4R, LTBP1, LTBP2, LTBP3, LTBP4, LTBR, LTF, LTN1, LTO1, LTV1, LUC7L, LUC7L2, LUC7L3, LURAP1, LUZP1, LUZP2, LXN, LY6E, LY6H,
LY6K, LY75, LY86, LY9, LYAR, LYL1, LYN, LYNX1, LYPD1, LYPD2, LYPD5, LYPD6, LYPD6B, LYPLA1, LYPLA2, LYPLAL1, LYRM1, LYRM2, LYRM4, LYRM7, LYRM9, LYSET, LYSMD1, LYSMD2, LYSMD3,
LYSMD4, LYST, LYZ, LZIC, LZTFL1, LZTR1, LZTS1, LZTS2, LZTS3, M1AP, M6PR, MAB21L2, MAB21L4, MACF1, MACIR, MACO1, MACROD1, MACROD2, MACROH2A1, MACROH2A2, MAD1L1, MAD2L1, MAD2L1BP, MAD2L2, MADCAM1,
MADD, MAEA, MAEL, MAF, MAF1, MAFA, MAFB, MAFF, MAFG, MAFK, MAG, MAGEA1, MAGEA10, MAGED1, MAGED2, MAGEE1, MAGEF1, MAGI1, MAGI2, MAGI3, MAGIX, MAGOH, MAGOHB, MAIP1, MAJIN,
MAK, MAK16, MAL, MAL2, MALL, MALSU1, MALT1, MAMDC4, MAML1, MAML2, MAML3, MAMLD1, MAN1A1, MAN1A2, MAN1B1, MAN1C1, MAN2A1, MAN2A2, MAN2B1, MAN2B2, MAN2C1, MANBA, MANBAL, MANEA, MANEAL,
MANF, MANSC1, MAOA, MAP1A, MAP1B, MAP1LC3B, MAP1LC3B2, MAP1S, MAP2, MAP2K1, MAP2K2, MAP2K3, MAP2K4, MAP2K5, MAP2K7, MAP3K1, MAP3K10, MAP3K11, MAP3K12, MAP3K13, MAP3K14, MAP3K15, MAP3K2, MAP3K20, MAP3K21,
MAP3K3, MAP3K4, MAP3K5, MAP3K6, MAP3K7, MAP3K7CL, MAP3K8, MAP3K9, MAP4, MAP4K1, MAP4K2, MAP4K3, MAP4K4, MAP4K5, MAP6, MAP6D1, MAP7, MAP7D1, MAP7D2, MAP9, MAPDA, MAPK1, MAPK10, MAPK11, MAPK12,
MAPK13, MAPK14, MAPK15, MAPK1IP1L, MAPK3, MAPK4, MAPK6, MAPK7, MAPK8, MAPK8IP1, MAPK8IP2, MAPK8IP3, MAPK9, MAPKAP1, MAPKAPK2, MAPKAPK3, MAPKAPK5, MAPKBP1, MAPRE1, MAPRE2, MAPRE3, MAPT, MARCHF1, MARCHF10, MARCHF11,
MARCHF2, MARCHF3, MARCHF4, MARCHF5, MARCHF6, MARCHF7, MARCHF8, MARCHF9, MARCKS, MARCKSL1, MARF1, MARK1, MARK2, MARK3, MARK4, MARS1, MARS2, MARVELD1, MARVELD2, MARVELD3, MASP1, MASP2, MAST1, MAST2, MAST3,
MAST4, MASTL, MAT2A, MAT2B, MATCAP1, MATCAP2, MATK, MATN2, MATN3, MATN4, MATR3, MAU2, MAVS, MAX, MAZ, MB, MB21D2, MBD1, MBD2, MBD3, MBD3L1, MBD4, MBD5, MBD6, MBIP,
MBLAC1, MBLAC2, MBNL1, MBNL3, MBOAT1, MBOAT2, MBOAT4, MBOAT7, MBP, MBTD1, MBTPS1, MBTPS2, MC1R, MC5R, MCAT, MCC, MCCC1, MCCC2, MCEE, MCEMP1, MCF2L, MCF2L2, MCFD2, MCIDAS, MCL1,
MCM10, MCM2, MCM3, MCM3AP, MCM4, MCM5, MCM6, MCM7, MCM8, MCM9, MCMBP, MCMDC2, MCOLN1, MCOLN2, MCOLN3, MCPH1, MCRIP1, MCRIP2, MCRS1, MCTP1, MCTP2, MCTS1, MCU, MCUB, MCUR1,
MDC1, MDFIC, MDGA1, MDGA2, MDH1, MDH1B, MDH2, MDK, MDM2, MDM4, MDN1, MDP1, ME1, ME2, MEA1, MEAF6, MEAK7, MECOM, MECP2, MECR, MED1, MED10, MED11, MED12, MED12L,
MED13, MED13L, MED14, MED15, MED16, MED17, MED18, MED20, MED21, MED22, MED23, MED24, MED25, MED26, MED27, MED28, MED29, MED30, MED31, MED4, MED6, MED7, MED8, MED9, MEF2A,
MEF2B, MEF2C, MEF2D, MEFV, MEGF11, MEGF6, MEGF8, MEGF9, MEI1, MEIG1, MEIKIN, MEIOB, MEIS1, MEIS2, MELK, MELTF, MEMO1, MEN1, MEPCE, MERTK, MESD, MESP1, MESP2, MEST, MET,
METAP1, METAP1D, METAP2, METRN, METRNL, METTL1, METTL13, METTL14, METTL15, METTL16, METTL17, METTL18, METTL21A, METTL22, METTL23, METTL25, METTL25B, METTL26, METTL27, METTL2A, METTL2B, METTL3, METTL4, METTL5, METTL6,
METTL8, METTL9, MEX3A, MEX3B, MEX3C, MEX3D, MFAP1, MFAP3, MFAP3L, MFAP4, MFF, MFGE8, MFHAS1, MFN1, MFN2, MFNG, MFSD1, MFSD11, MFSD12, MFSD2A, MFSD6, MFSD6L, MFSD8, MGA, MGAT1,
MGAT2, MGAT3, MGAT4A, MGAT4B, MGAT5, MGAT5B, MGLL, MGME1, MGMT, MGP, MGRN1, MGST1, MGST2, MGST3, MIA2, MIA3, MIB1, MIB2, MICAL1, MICAL2, MICAL3, MICALL1, MICALL2, MICB, MICOS10,
MICOS10-NBL1, MICOS13, MICU1, MICU2, MICU3, MID1IP1, MID2, MIDEAS, MIDN, MIEF1, MIEF2, MIEN1, MIER1, MIER2, MIER3, MIF, MIF4GD, MIGA1, MIGA2, MIIP, MIMS1, MIMS2, MINAR1, MINDY1, MINDY2,
MINDY4, MINK1, MINPP1, MIOS, MIOX, MIPEP, MIPOL1, MIR1915HG, MIR9-1HG, MIS12, MIS18A, MIS18BP1, MISFA, MISO1, MISP3, MITD1, MITF, MIX23, MIXL1, MKI67, MKKS, MKLN1, MKNK1, MKNK2, MKRN1,
MKRN2, MKRN3, MKS1, MKX, MLC1, MLEC, MLF1, MLF2, MLH1, MLH3, MLKL, MLLT1, MLLT10, MLLT3, MLLT6, MLNR, MLPH, MLST8, MLX, MLXIP, MLXIPL, MLYCD, MMAB, MMACHC, MMADHC,
MMD, MME, MMEL1, MMGT1, MMP11, MMP14, MMP15, MMP16, MMP17, MMP19, MMP23B, MMP24, MMP24OS, MMP25, MMP26, MMP28, MMP7, MMP8, MMP9, MMRN2, MMS19, MMS22L, MMUT, MN1, MNAT1,
MND1, MNDA, MNMIP1, MNS1, MNT, MNX1, MOAP1, MOB1A, MOB1B, MOB3A, MOB3B, MOB3C, MOB4, MOCOS, MOCS1, MOCS2, MOCS3, MOGAT1, MOGAT3, MOGS, MON1A, MON1B, MON2, MORC1, MORC2,
MORC3, MORC4, MORF4L1, MORF4L2, MORN1, MORN2, MORN4, MORN5, MOSMO, MOSPD1, MOSPD2, MOSPD3, MOV10L1, MOXD1, MPC1, MPC2, MPDU1, MPDZ, MPG, MPHOSPH10, MPHOSPH6, MPHOSPH8, MPHOSPH9, MPI, MPLKIP,
MPND, MPO, MPP2, MPP3, MPPE1, MPPED2, MPRIP, MPST, MPV17, MPV17L, MPV17L2, MPZ, MPZL1, MR1, MRAP2, MRAS, MRC2, MRE11, MREG, MRFAP1, MRFAP1L1, MRGBP, MRGPRF, MRI1, MRLN,
MRM1, MRM2, MRM3, MRNIP, MRO, MROH1, MROH2A, MROH5, MROH6, MROH8, MRPL1, MRPL10, MRPL11, MRPL12, MRPL13, MRPL14, MRPL15, MRPL16, MRPL17, MRPL18, MRPL19, MRPL2, MRPL20, MRPL21, MRPL22,
MRPL24, MRPL28, MRPL3, MRPL30, MRPL32, MRPL33, MRPL34, MRPL35, MRPL36, MRPL37, MRPL38, MRPL39, MRPL4, MRPL40, MRPL41, MRPL42, MRPL43, MRPL44, MRPL45, MRPL46, MRPL47, MRPL48, MRPL49, MRPL50, MRPL51,
MRPL52, MRPL53, MRPL54, MRPL55, MRPL57, MRPL58, MRPL9, MRPS10, MRPS11, MRPS12, MRPS14, MRPS15, MRPS16, MRPS17, MRPS18A, MRPS18B, MRPS18C, MRPS2, MRPS21, MRPS22, MRPS23, MRPS24, MRPS25, MRPS26, MRPS27
